NONMMUG014972
Mus musculus, miEAA, NPInter mature

microRNAs (9):
- mmu-miR-127-3p
- mmu-miR-146a-5p
- mmu-miR-146b-5p
- mmu-miR-153-3p
- mmu-miR-188-5p
- mmu-miR-7061-3p
- mmu-miR-758-3p
- mmu-miR-99a-5p
- mmu-miR-99b-5p
